# C-X3-C chemokine receptor activity (GO:0016495)

Organism: Mus musculus
Source: miEAA, GO Annotations indirect mature

microRNAs (5):
mmu-miR-3470a, mmu-miR-3473d, mmu-miR-484, mmu-miR-532-3p, mmu-miR-674-5p
